Cell type: Stem cell, Lung, Lung Cancer
Species: Mus musculus
Database: CellMarker 2.0
Cell Ontology: CL:0000034
Papers: Stem cell programs in cancer initiation, progression, and therapy resistance. Theranostics 2020 (PMID 32754274)
Tissue: Lung
Condition: Lung Cancer

Marker genes (1):
- Prom1 (prominin 1): reported as CD133; review (PMID 32754274)
